NONHSAG020409
Homo sapiens, miEAA, NPInter mature

microRNAs (4):
- hsa-miR-146a-3p
- hsa-miR-7153-5p
- hsa-miR-182-3p
- hsa-miR-146b-5p
